Organism: Homo sapiens
Source: ChEA3, GTEx co-expression library
Content: the 300 genes whose expression follows the factor's most closely across GTEx samples

Co-expressed genes (300):
C11orf65, DEUP1, ZBTB20, SPACA1, CHCT1, ACTRT3, GTSF1, SPATA4, TMCO2, CATSPERT, TSACC, ACRV1, MARCHF11, CALR3, GK2, SUN3, LYZL2, ODF2, ADAD1, TTC29, ROPN1L, ERICH2, EQTN, ROPN1B, C12orf42,
BOD1L2, TPD52L3, DAB1-AS1, EFCAB6, PPP1R2B, RNF148, SPATA17, ABHD1, MAEL, DYNLRB2, FAM229B, SOX30, LINC02901, MLF1, ROPN1, PDCL2, DDI1, ADAM29, LYZL1, CFAP97D1, SPATA31G1, SLC9B1, BTG4, PFN4, SPACA7,
PABPC3, CABYR, LINC00927, SSMEM1, TCP11, ZPBP, ZC3H11D, GKAP1, LINC01304, KLHL10, PRSS54, RPL10L, GARIN1B, ADAM32, FAM186B, PGK2, FTMT, CFAP184, LYZL4, NDUFAF3, SAXO1, CMTM2, SUN5, ASB17, NT5C1B,
TTC23L, CIMIP4, CASC16, FNDC11, TCP10L, RFPL3S, SPATA16, CATSPERZ, LRRC27, TULP2, PDHA2, IGSF11-AS1, RGSL1, LINC01095, TEKT3, SPATA19, MCHR2-AS1, C1orf56, PAPOLB, ZBTB20-AS1, PHF7, TEX55, ERICH6, CT62, MARCHF10,
ACRBP, LCA5L, SPATA31F1, MISFA, FBXO24, CCIN, ADAM30, AKAP3, LINC00301, FAM217A, ZFAND4, PIH1D2, KIF2B, LEF1-AS1, MIR663AHG, CFAP206, IZUMO2, HDGFL1, C9orf43, TSGA13, TBATA, LINC01191, SLCO6A1, CCER1, CCDC83,
TBC1D21, TEX38, ODAD4, CSMD2-AS1, SMKR1, LINC00347, PROCA1, GTSF1L, TRIM36, SPA17, LRRIQ3, PHACTR2-AS1, DRC10, YBX2, LRRC18, DNAJC5B, CCDC182, CCDC89, TMEM270, CCDC116, BRDT, ACTL7B, CCDC158, TSBP1, HMGB4,
SPATA24, ACTL7A, DSCR8, CDIPTOSP, IL13, FAM221B, SPATA46, UBL4B, FANCD2OS, C4orf17, MROH2B, CCDC27, RNF133, BPIFA3, SEPTIN12, RNF32, ZNRF4, SPATS1, CCDC196, GALNTL5, SPACA4, CCDC42, MS4A6E, SPMIP4, TMCO5A,
CNBD2, SPACA3, PRKACG, LARGE-AS1, LINC00658, LINC00635, PLCZ1, CCDC87, CRISP2, DRICH1, ACR, REC114, CCDC185, GARIN5A, PPP3R2, LINC02583, UBE2U, RPGRIP1, ODF1, GSG1, AGBL5, C1orf185, CCDC54, TEX35, CCDC62,
C16orf90, TMEM210, TTLL13, COX8C, RGS22, PRPS1L1, TIMD4, KCNU1, IQCF1, CPA5, IRGC, C9orf153, CFAP210, RNF113B, LEMD1, LDHC, ZC2HC1C, RNF151, NUTM1, IQCF3, GGN, SPMAP2, LINC01471, SPINK2, CIMIP2A,
TEKT5, UBQLN3, SMG7-AS1, ANKRD7, OR2H1, GPX4, RGPD4-DT, CAGE1, SLIT2-IT1, HSF5, SYCE3, H1-7, SPDYA, FAM170A, CIMIP6, C16orf95, TXNDC2, PRSS55, GAPDHS, DYRK4, CCT8L2, TEX46, IQUB, CCDC136, SAXO5,
ADAM18, ODAD2, GARIN3, TNP1, ACSBG2, KIF9, SPATA33, LRRC74A, TEX51, PCSK4, C16orf96, C20orf141, CST13P, RIBC1, RBMXL2, TEX56P, LRRC36, CAPZA3, CCDC63, OAZ3, TEX26, PRR30, KDM4D, INSL6, TMEM225B,
CCDC157, SPESP1, ELP5, CATSPER3, FAM81B, VWA3B, FSCB, CCDC110, SPMIP5, CFAP53, NUP210L, CETN1, CDKN3, AXDND1, GTF2A2, LINC01350, IZUMO4, GK3, SPATA12, TSKS, TSGA10, SPZ1, TRIML1, RNASE11, F11-AS1

Transcription factor: CREM (cAMP responsive element modulator)
